PMC6611775-41467 2019 10873 MOESM3 ESM.xlsx-Fig 4d-Downregulated Genes FGFR3 shRNA Dox Vs Ctrl Dox FGFR3
Homo sapiens, Enrichr library Rummagene kinases

Study: PMC6611775
Set type: gene sets mined from supplementary tables of open-access papers
Resource: https://rummagene.com/

Genes (375):
LBR, GINS1, FABP5P3, CCDC86, ALYREF, CHAC2, BOLA3, ETV5, TP53, CENPU, PAM, FLVCR1, PNP, DEPDC1, RRM2, CYB5B, NSDHL, RUVBL1, WDHD1, CENPH, TMEM64, CENPE, HSD17B7, CDC25A, SLC45A3,
ACLY, COL4A1, ELOVL6, C1QBP, F2RL1, MAMDC2, ERCC6L, APOBEC3B, HCLS1, LDLRAD3, OIP5, PUS7, MYBL2, ARMCX3, GINS3, S100A9, RFC2, MNS1, KRT5, MTFP1, CTPS1, CKS1B, FDPS, TTK, SOX7,
ETV4, TAF1A, RLN2, DAZAP1, MVD, FABP5, C1RL, WT1, FGFR3, MCM2, CENPV, CA2, LYAR, PKIA, PSMD14, ZWINT, SGO2, SOX9, HMGCR, FGFBP1, IFI27L1, GMFG, ECT2, HOMER1, MICB,
SPRY2, NRGN, DDIAS, CKAP2L, CCNB1, MCM8, APOBEC3D, HMGCS1, SNRPA, NME1, CCN1, POFUT4, PTTG3P, FAR2, NCAPH, TACC3, CDK1, TMEM47, SULF2, CCNA2, FJX1, DUSP5, SLC16A1, ANXA10, CDKN3,
DLGAP5, KRT23, PRC1, PPIF, CDCA3, FOXM1, LDHA, SLC1A6, GDA, FKBP5, COPS3, UBE2S, MMP1, NUF2, ADORA2B, LGR5, APOBEC3F, RLN1, NOC3L, RYR1, MMP10, CCNE2, PCDH7, LMNB1, SLC2A6,
LSS, MCM5, VRK1, PSRC1, GSAP, CHEK1, FSCN1, MCOLN3, CYP4F11, FOSL1, MDK, KIF2C, PIWIL1, TRIP6, BCL2L12, RNASEH2A, ACSL3, ARHGAP11A, GPX3, KRT80, CENPK, WDR4, DHFR2, TMEM97, IL1RAP,
TRIP13, ATP5MC1, BLM, SPDL1, ALDH3A1, BUB1B, ORC6, ATIC, TOX2, PSMA7, ANLN, ACSS2, SRM, ACAT2, ITGA2, PIGW, UCHL3, NOP58, TFPI2, SCD, B9D1, OXGR1, DUSP6, NUDT1, SLC25A13,
IFI27L2, STARD4, CEP55, SLC20A1, NT5E, EPHX4, NECTIN3, CDC45, SPRED1, CSRP2, POLD2, CDCA7, MND1, TFF1, MYADM, ADGRF5, PNPLA3, PTX3, AMD1, FEN1, EXOSC8, MMAB, TK1, SPINK4, EEF1E1,
MASTL, TEX30, ARHGEF6, SKA3, DDX39A, APOBEC3H, RFC4, SHCBP1, PRIM1, TUBG1, SMIM3, NME4, ZWILCH, MCM10, KIF14, RBBP8, UBE2T, DEPDC7, GABBR2, PRPSAP2, DHFR, NCAPG, ODC1, CHAF1B, SKA1,
PLK1, EBP, CENPM, S100A2, MCM4, DEPDC1B, CDC6, S100A4, FIBCD1, SDR16C5, MAD2L1, NEMP1, DONSON, CENPW, SQLE, SNRPF, DBF4, ZIC2, PLK4, MMP12, CYP4F12, FABP4, PTTG1, GOT1, CNN3,
LGALS1, SNRNP25, RAD51AP1, MCM7, IPO5, EEF1A2, CRY1, TPRG1, KIF4A, TIPIN, PPIL1, APOO, GPCPD1, DNA2, TLR4, SPA17, F2R, GPC4, SHISA2, NSD2, TMEM139, CDC7, LDLR, PLAAT3, TSPAN12,
LIPG, PFAS, SMC2, SLC7A11, CTNNAL1, FANCI, CXCL11, CD320, PLAGL1, NDUFAF2, ASPM, SNRPD1, IER3, CYP24A1, CDC20, KIF15, IQGAP2, ZNF367, BRIP1, AURKA, ITPRID2, COL4A2, NAP1L5, AEN, RAD54B,
ART3, LRRN1, EPDR1, SREBF1, PAICS, SPP1, CPVL, LMNB2, PBK, SAPCD2, UHRF1, UNG, THOP1, STIL, ABCG2, TMEM231, LOXL1, PTTG2, INSIG1, SPAG5, MRTO4, NPM3, SMYD3, MICA, PLA2G4A,
DNMT1, UBE2E2, CALB1, FDFT1, SPC25, FGD5, ATAD2, GPI, GPAT3, TKT, ORC1, ALDOC, IFI27, MCM6, MELK, CMSS1, MCUB, GCSH, HMX2, CYP4F2, ACCS, DPEP2, SERPINH1, LRP8, EXO1,
CKS2, DHCR7, PEG10, ME1, PHLDA1, RRM1, SIGMAR1, APOBEC3G, KIF18A, DTL, TCEAL8, FAM216A, ANKRD6, HMMR, POLE2, PCSK9, EPHA7, PLAT, KIF4B, TMEM38B, NID1, DCP1B, MSMO1, FASN, GJB2
